negative regulation of metaphase/anaphase transition of cell cycle
Homo sapiens, Harmonizome dataset GO Biological Process Annotations

Any process that stops, prevents or reduces the frequency, rate or extent of metaphase/anaphase transition of cell cycle. (Gene Ontology, GO_1902100)

Link: http://amigo.geneontology.org/amigo/term/GO:1902100
Set type: biological process
Association: gene-biological process associations from curated gene annotations
Measurement: association by literature curation

Genes (35):
- ANAPC1 (anaphase promoting complex subunit 1)
- ANAPC10 (anaphase promoting complex subunit 10)
- ANAPC11 (anaphase promoting complex subunit 11)
- ANAPC2 (anaphase promoting complex subunit 2)
- ANAPC4 (anaphase promoting complex subunit 4)
- ANAPC5 (anaphase promoting complex subunit 5)
- ANAPC7 (anaphase promoting complex subunit 7)
- APC (APC regulator of Wnt signaling pathway)
- ATM (ATM serine/threonine kinase)
- BUB1 (BUB1 mitotic checkpoint serine/threonine kinase)
- BUB1B (BUB1 mitotic checkpoint serine/threonine kinase B)
- BUB3 (BUB3 mitotic checkpoint protein)
- CDC16 (cell division cycle 16)
- CDC20 (cell division cycle 20)
- CDC23 (cell division cycle 23)
- CDC26 (cell division cycle 26)
- CDC27 (cell division cycle 27)
- CENPF (centromere protein F)
- CSNK2A1 (casein kinase 2 alpha 1)
- CSNK2A2 (casein kinase 2 alpha 2)
- KLHL22 (kelch like family member 22)
- MAD1L1 (mitotic arrest deficient 1 like 1)
- MAD2L1 (mitotic arrest deficient 2 like 1)
- MAD2L2 (mitotic arrest deficient 2 like 2)
- MOS (MOS proto-oncogene, serine/threonine kinase)
- PLK1 (polo like kinase 1)
- PSMG2 (proteasome assembly chaperone 2)
- STIL (STIL centriolar assembly protein)
- TEX14 (testis expressed 14, intercellular bridge forming factor)
- TPR (translocated promoter region, nuclear basket protein)
- TTK (TTK protein kinase)
- UBE2C (ubiquitin conjugating enzyme E2 C)
- UBE2D1 (ubiquitin conjugating enzyme E2 D1)
- UBE2E1 (ubiquitin conjugating enzyme E2 E1)
- ZNF207 (zinc finger protein 207)
